CDR1 (Homo sapiens): relations recorded in curated interaction databases

CDR1 interacts with ARFIP2 (IntAct/BioGRID) [PMID 32296183]; CEP19 (IntAct/BioGRID) [PMID 32296183]; CHD4 (BioGRID) [PMID 36508830]; NDRG4 (IntAct/BioGRID) [PMID 32296183]; PRDX4 (BioGRID) [PMID 36508830]; PTPN9 (IntAct/BioGRID) [PMID 32296183]; RIN3 (IntAct) [PMID 31413325]; SRSF1 (BioGRID) [PMID 36508830]; ZMYND10 (IntAct/BioGRID) [PMID 25416956, 32296183].